Cell type: Epithelial cells, Prostate
Species: Mus musculus
Database: singleCellBase
Subtypes: Seminal vesicle epithelial cells
Papers: Single-cell transcriptomics identifies a distinct luminal progenitor cell type in distal prostate invagination tips | Senescence Reprogramming by TIMP1 Deficiency Promotes Prostate Cancer Metastasis
Tissue: Prostate

Markers, PMID 32807988 (2):
- Aoc1l3 (amine oxidase copper containing 1-like 3)
- Svs3a (seminal vesicle secretory protein 3A)

Markers, PMID 33186519 (1):
- Epcam (epithelial cell adhesion molecule)
